Organism: Rattus norvegicus
Source: Rat Genome Database, Mammalian Phenotype annotations

Genes whose perturbation gives this phenotype (1):
- Akt1 (AKT serine/threonine kinase 1): PMID:36607602

Phenotype: decreased placental labyrinth size
reduction in the size of the structure where embryonic blood vessels are surrounded by trophoblast cells and maternal blood
Identifier: MP:0011521
Synonyms: reduced placental labyrinth size; small placental labyrinth
Parent terms: is a abnormal placenta labyrinth size
